Organism: Homo sapiens
Source: Orphanet rare diseases and associated genes

Associated genes (1):
- CP (ceruloplasmin): disease-causing germline mutation(s) (loss of function), PMID:20301666

Disease: Aceruloplasminemia
A rare adult-onset disorder of neurodegeneration with brain iron accumulation (NBIA) characterized by anemia (often microcytic), visceral and brain iron accumulation, diabetes, various neurological symptoms and retinal degeneration.
Identifier: ORPHA:48818
Parent terms: is a Disorder of copper metabolism; is a Disorder of iron metabolism and transport; is a Neurodegeneration with brain iron accumulation; is a Rare disorder with progressive generalized retinal disorder as a major feature; is a Constitutional anemia due to iron metabolism disorder
